FOSL1::JUNB
Homo sapiens, Harmonizome dataset JASPAR Predicted Human Transcription Factor Targets 2025

Link: https://jaspar.elixir.no/matrix/MA1137.2
Set type: transcription factor
Association: target gene-transcription factor associations predicted using known transcription factor binding site motifs
Measurement: association by computational motif search

Genes (1738):
RUNDC3B, ZKSCAN3, GYG2, FAM25G, AKR1C1, H4C15, NLRP4, PRR20E, CRLF2, RNASE7, H2AC11, FPGT-TNNI3K, NANOS3, CD163L1, CDCA4, TRAPPC8, ANKFN1, SFTPA2, ZNF479, LILRA6, IQCF1, CDC73, VPS72, OR4F17, SMARCAL1,
CRIPTO3, DHX34, GTF2IRD1, ADH7, GLIS3, PXDNL, PCDHA9, CLCA2, KRTAP5-7, CHURC1-FNTB, COPS5, TMPRSS15, KRTAP6-1, DNPEP, IL33, IMPACT, CD200R1, TOMM40, H3C7, BBC3, EMP1, DUSP12, VEPH1, CYP3A7-CYP3A51P, TMA7B,
PLAAT1, ZBBX, HTATIP2, GABPB2, NAB1, CYB5R2, IL31RA, LPXN, RIMBP2, CREB3L4, TRIM6-TRIM34, RNF212B, MICALL1, GPR87, EXOG, CDH19, ZNF185, TPRX2, ANGEL1, KRTAP2-3, LBP, MMP12, OR2T6, CTR9, OR9I1,
VN1R2, DUSP28, GPHRA, OR4F15, CSF1, POLR1B, CAPN2, OTOL1, IL36G, SLAMF9, EPAS1, PBX1, TAAR9, CHGA, OR51E2, OR51C1, CASP14, RNPEPL1, CSDE1, CD180, GATB, KIF20B, DKK4, LILRB4, LOC100996750,
MAGEL2, SUV39H1, XAGE1A, ZFAND3, OR6K6, GCLC, EMCN, FABP9, ZNF485, DDHD2, UBAP1L, CTAGE8, SYNE2, OTULIN-DT, GIMAP6, NTNG2, FRMPD2, ZNF705A, ZNF548, MUC22, SRI, IL2RB, CAV2, ASCL4, CORO7-PAM16,
SERPINA9, DNM3, THOC6, SLC38A1, KRT13, OR11H7, TEX50, SPX, KRTAP5-4, DEFB108B, PGAP1, CCL5, OR10A6, OR5AR1, DMD, SMIM20, FAM110A, FMC1-LUC7L2, KRTAP2-2, PADI1, EIF5AL1, CCL15, CD68, FCRLB, RASSF6,
SRP72, OR12D1, GUCY1A1, PNKD, CARD16, MCAT, ZNF22, RUNX1, PSORS1C1, DDX18, LINC02268, ANKRD42-DT, ABCA13, KRTAP20-1, FMO1, MAPRE2, OR4D9, TNFSF13B, ODAM, PMEL, RNF223, ACKR4, LIN28B, UGT2B4, DEFB104B,
FMO3, CPLX2, BPIFA1, RNF141, CFAP73, IL36R, LGSN, OR13D1, TMPRSS7, TGFBR1, TRIM77, MAPK13, PTPN6, VCX, CD163, RELA, P4HA3, SLC39A13-AS1, EDDM3B, OR5K4, ANXA1, SOD3, SOCS4, CDC42SE1, NUF2,
DST, DCSTAMP, NT5C1B-RDH14, SGK3, KRTAP12-2, NOC3L, MYOCOS, KRTAP21-3, PTMS, NEU2, SLU7, NPIPA5, FAM236C, ABCA12, ZNF562, NAA15, GABRR3, MRPL37, CACNA1D, SPATA31D4, SPATA31D3, CD22, SYNPO2L, ANKRD20A1, C1D,
LRRC28, ZNG1F, STRA6, TAFA2, BECN1, TFEC, FXYD2, OR9A4, GPD2, ASDURF, IAPP, GSTO2, RPAP3, NPM1, PRAMEF11, PRAMEF4, DNAH8, GUCA1C, DAW1, KCTD18, SLC25A23, MGP, SPINK6, RGS2, CLDN18,
SPRR2D, APOBEC2, VIT, MUL1, MS4A5, OTUB2, ACRV1, ATAD1, MRPS16, SLC22A14, OR4K5, GZMB, GALNT5, ZNF138, LONP1, PCNX4, CBLN2, POTEF, GTF2E2, F2RL2, SAXO5, GCC1, CD84, OR4C46, SCGB2A2,
PRAMEF26, FCRL6, MGAT5B, MFAP2, CLCF1, OR4M2B, ZFYVE26, COL10A1, REP15, YIPF1, KLHL8, SSBP1, MAGEB2, SNTN, SLCO2B1, SIGLEC11, CTAGE9, CTAGE6, MOGAT1, KRTAP9-8, KRTAP9-4, SEMA4C, SLAMF7, CAPN7, TPBG,
LYPD1, AMPD3, PP2D1, PRPS1L1, BRIP1, PMPCB, ODAPH, HAUS4, MX2, APOBEC3C, DAPK2, TMEM39B, SNX20, OR8D4, SMR3B, FDCSP, PCDHA5, PNLIPRP3, LORICRIN, HTR3A, PBOV1, PCDHGC5, TRPV3, ZNF614, UBXN10,
ERCC1, ARSH, C1QTNF9, DIDO1, TAGLN2, KRTAP4-9, AKR1B10, TNFAIP6, WFDC9, SERPINH1, PRAMEF10, SPANXD, HLA-DOB, GPC6, SLTM, RNASE1, PLAC8L1, TIMP1, FASLG, HLA-DQA1, LZTS1, LILRB1, IL1A, NAPG, TDRD3,
GSTM4, NBPF19, EPHB3, DIO2, ETDB, KLHDC8B, TNFSF14, BBX, CYLC1, VAMP4, KRTAP19-8, NOL6, KRTAP4-8, KRTAP5-2, PSMD14, ANXA10, TAF11L11, ABCG1, ZNF486, KRTAP9-3, SAP30, STRADB, PI3, SLMAP, TRIM26,
MAGEB1, MAP1LC3A, OR14A2, LY6G6F, LY6G6F-LY6G6D, LY6K, OR4D1, PDE8B, DEFB103B, TRIM40, NCAN, LNX1, SIK2, BPY2B, ZNF536, BPY2, OR51F2, TOM1L1, IQCJ-SCHIP1, FCAR, ANKRD42, OR13C2, GSG1, WBP2NL, TOB1,
HPX, TACC2, FETUB, XCL1, SLC45A2, MYRFL, GPR149, ALDH8A1, CLEC7A, TAAR1, HLA-E, HTR3E, MLPH, TRAPPC3L, SLC6A18, DDX60L, CABS1, HGD, SCG5, NDRG4, GBP7, MAPKAP1, TNIP1, LIPH, P2RY13,
HPCA, CCDC172, CENPI, ATP23, IFNK, SLC22A16, OR2T10, MRGPRX4, GPNMB, SEPTIN14, PTGDR, STIM1, ENTREP1, OR52N4, MBL2, GREM1, CXCL10, MGAM, LRRC53, RNF185, ZNF83, BEST4, SH3D19, CASP4, CHAMP1,
CHD1L, FMO5, KCNK4, DEFB129, BBS2, OR4Q3, OR4F6, CCDC183, SLC26A7, ZBTB42, OR51B2, IL15, DNASE1L3, SERPINA2, DEFB116, GMNC, NOX5, FYCO1, SLC2A9, H3-3B, DEFB103A, OR6P1, LRRIQ3, FPGT, EVI2B,
DOP1A, SEMA6D, YJU2B, CD80, TTC12, IL17F, ING4, KLRC3, A4GNT, CRYGS, PMP2, TNS4, COX7A2, KLHL22, KRTAP10-7, CXXC1, ARL14, VWA2, NAPSA, SNRPA, IL9R, GPR15LG, RAB11A, ATP6V1G3, RASSF8,
AGO3, PRPF19, IVL, CHRNB1, COPS2, GFM2, ATF7IP2, KIR2DL4, SLC6A17, MRLN, TDO2, TMC3, TREM1, OR4N5, OR12D3, ERI1, IL23A, CRHBP, P2RX3, CLEC6A, TBC1D28, RPS27L, TMEM209, TNFSF8, OR4D10,
ERCC6L2, RBMS2, TRIM51G, CD300E, ESRP2, GAGE12B, IGF1, QSOX1, TRIM22, ZFP37, NPPC, ZNF891, ZNF10, HSPB7, USP17L10, KRT77, METTL14, OR1A2, FAM3C, IL17B, ADGRL2, PSKH2, SOAT2, LRRTM3, UGT1A7,
EIPR1, SLC25A12, METAP1D, GRM1, C4BPB, TAB2, PPIL3, LYZL1, GYS2, GYPE, CLEC1B, SLC10A2, RAP2C, LETM2, ARSF, FBXO28, OR5A1, LOXL2, SLC22A10, EFCAB3, ST6GAL1, ZNF212, BCO2, OR11H6, HNRNPA1L3,
RGS18, TIPE3, SERTM2, ADH1B, ELOF1, FFAR1, OR2F2, CCDC80, OR10H4, CSF1R, CLU, SPDYE1, RIMS1, CCDC121, RND3, ATP7A, PGK1, MTMR2, KLHL41, DGKB, LGALS7B, CCDC198, DYNLT4, GZMK, UBE2E3,
ITPKC, PPDPFL, TMEM144, TMIGD3, FPR2, ZFP91, ZNF235, TSPY10, CXCL17, SPDYE2, OR51T1, N4BP3, TBC1D26, ITGB1, PRAMEF6, PMCH, TRAPPC5, ETS2, SERPINA6, SLFNL1, PGK2, KRTAP9-2, CCL20, PLPP6, IL19,
REG3G, ARAP3, ZXDB, SPDYE2B, OR52B2, TNFSF11, USP17L1, TTPAL, MSANTD3, REELD1, NMUR2, ERMP1, INF2, NR1I3, LAG3, APOBEC1, TMEM156, NLRP1, PADI4, CD109, SLC36A2, GRAMD4, PFN2, TAS2R39, CLDND1,
CHST11, TMCO2, TLR4, TUBB3, SBSN, DISP1, SEC14L1, CAMK4, CCDC70, REXO2, INO80B, PI15, L3MBTL3, OSTC, ZNF226, LPL, CHI3L1, KCNV1, CLVS1, ACCSL, NDUFA2, NUDT10, CEP85L, SGCD, ATP6V0D2,
CREB5, KRTAP4-5, NUDT15, SUCLA2, CNOT6, CLN8, LRRC43, SIGLEC16, KIF5A, RTN4, TMEM260, TAC1, ASXL1, OR10H1, UBC, OR6A2, SNRNP200, MED28, JADE1, SPEM3, SCYGR2, PRDM9, CLDN2, MANEA, SCRG1,
CCDC73, SPDL1, UBA5, MMP3, SH2D1B, KRTAP10-12, CHD9NB, LY96, CTAGE1, NUDT4B, TRIM5, OR56A3, COBLL1, OOSP2, MMP7, SNTB1, CTSW, KRTAP19-1, PLEKHF2, PCDHGA2, VGF, KCNJ2, LGALS9C, FCRLA, TACO1,
KRTAP12-1, FAM90A1, AGXT2, CNN1, ASAH2, CYP2S1, MTMR11, ROBO4, OR2C3, MMP1, GRID2, GARIN1B, TAF3, BTNL2, RNF10, ZSCAN5B, OR2B3, BABAM2, HLA-G, PIK3C2G, MMACHC, UBASH3A, IL7R, SIGLEC10, TRIB1,
CHMP4B, NRXN1, ASB11, ICE1, IFI44, NKAPD1, ZNF280A, BMP10, TMEM273, INHBE, CD101, PCCB, RGPD2, MPIG6B, TALDO1, PTTG1, SSU72L3, CRISPLD1, RERGL, LGALS12, MXD3, SGPP2, ZNHIT1, OVCH2, SSTR2,
METAP2, PSMD12, NUP35, MRC1, REG4, RAB36, TAL2, FUBP3, EBLN1, ADAMTS12, MPP4, NKIRAS2, OR2B8, OR56B1, KPRP, THUMPD3, SRGAP2, CCDC54, TRIM43, CFAP65, AKR1E2, TGFBR2, DRAXIN, SRRM5, DPY30,
ARHGEF2, CNDP2, PLCD4, CPA6, PTH1R, MDFI, CAMKK1, PCDH17, SNAPC5, EZHIP, OR5BS1, BBOX1, ARAP2, FAM236A, SNAP25, AKR1B15, OR2G3, ZNF529, PIK3CG, RRP15, SEMA3C, BTNL3, FGF5, CD79A, CIROP,
HRCT1, SERPINB11, OR4N4, OR4N4C, PRAMEF15, LRRC71, TBC1D3G, TMEM39A, DNAJC12, GJA1, ANK2, SLC35G2, BET1, NEBL, UBE2B, CDKL3, SRD5A3, AFF1, BPIFC, RHOJ, BDNF, SYP, SLC35B3, HPS5, ADAM18,
KRT28, UNC93A, ZBTB47, N4BP1, ACSS2, CDH10, TRIM61, MSANTD3-TMEFF1, SLC47A1, NRBP1, AADACL2, TAS2R10, KIAA1210, NFAT5, KRTAP4-6, SIAE, PARP14, CIITA, OR1J1, WASH8P, OR10G7, BLOC1S2, GALNT8, ZSCAN21, DDR1,
AGRP, TXNDC9, CD82, OR51Q1, CRACR2A, F11R, CDHR4, KRTAP9-7, RTBDN, CFHR4, SCGB1D4, MID2, TMPRSS11B, OR4C6, POLR1H, FEZF2, SNRPB2, DUSP13B, SCOC, GCLM, SMAD4, TRIM75, XPNPEP2, CPA4, ZNF45,
FGF13, HYAL4, MAN2B1, WDR83, CXCR5, LBX2, ATPAF2, MBD3L2B, PATE4, KRTAP10-11, MPG, AKR1C2, CEP41, CCL2, SNX29, NPIPB2, HSF2, PKHD1, BCL2A1, MSR1, RNLS, NME5, IZUMO3, TTC23, FUT5,
TGM7, SRXN1, OR5AS1, PZP, LCE2D, TMPRSS11D, NOX3, HPSE2, PCDHB9, LCE3B, IDS, CD209, PVRIG, PTPMT1, NME2, LNC-LBCS, STXBP1, STXBP5L, SLC27A4, LRRC74A, NAIF1, CAPN8, BTN3A3, IRAK3, MRO,
PPM1B, OR2B11, PIKFYVE, NUDT19, TUBGCP5, DEFB131B, CCNB3, ZSCAN9, DUT-AS1, IMMT, OPN4, NFKBIE, APOH, PFKP, TMEM219, FKBP2, KLK2, ATG13, TUBG2, OR2B6, SPRR3, TEX13D, WDR26, ZNF93, TM2D1,
C5AR2, GPR141, KRTAP9-9, PLS1, FAAH2, SLC44A5, SH3GL2, CCL23, FERMT1, UBE2NL, PPP2CB, AKAP4, PLCB1, CCDC180, OR5W2, OR10R2, AQP9, KLKB1, IFT88, ZIM3, PKIB, SERINC1, TRAF1, FER1L6, TBC1D21,
GP6, TECTB, OR6N1, BTBD19, RNF133, OR11H1, OR11H12, CHRNA6, SCGB1D1, SLC39A8, UGT2A1, WFDC10B, CNRIP1, NIPA1, OR4K13, ANKRD22, OOSP4A, ZDHHC2, OR5D16, EYA1, MYSM1, SERPINB13, AWAT1, GPR150, EFCAB13,
SMARCA2, ZNF41, ODF1, ZC3HAV1, MAP4K2, OR13C9, ZNF845, ZNF429, PDLIM2, MMP2, LCNL1, PAFAH1B1, RCOR3, USP17L22, USP17L20, TRAK2, IQCJ, PCMT1, CHIA, HTN3, NDUFB9, MAGEB18, DCHS1, CLCN5, DCLRE1A,
NHLRC2, TMEM102, SLC18B1, SDCBP2, ZNF397, FAM90A10, FAM90A19, ATG16L2, ZNF197, TFG, ACTN2, CECR2, OSBPL10, LGALS3, PYCR3, KLC1, NOLC1, GATA6, DEFB131A, ANKDD1B, SLC41A3, DOT1L, FGB, SLC25A41, CSRNP3,
TTK, VPS13A, NQO2, SPRR1A, BCL11B, TMEM225B, PALMD, ATG101, TRIM49, ULBP3, OR52N1, ZNF217, PXT1, OR8J3, NLRP2, PRAMEF8, ANO3, YPEL5, SAXO6, SRFBP1, PODN, TIE1, SERTM1, GYPC, POU5F1B,
TAS2R13, KCNJ9, SP2, LMAN2, SRPK2, SERPINB8, MRAP, SIRPA, ZNF516, GABARAPL1, CDH15, IL3, IFRD1, ALAS2, FUT1, NXF3, FGF21, OR8D2, LRRCC1, DMPK, KCTD11, OR6K3, ATP6AP2, RPL23, ANKHD1-EIF4EBP3,
STS, ROS1, CHIC1, VEGFD, PRM3, CXCL9, RPRD1A, OTOA, SLC8A1, FHL5, UGT1A3, ADGB, CLIC2, AMZ1, ZNF705B, EMB, ENAM, RNASEH2A, F13B, CHCHD2, MUC5AC, CKS1B, ERP29, SHC1, PBDC1,
RNF11, AQP3, FCGR1A, SCGB1D2, CEP126, ZAN, TF, PFKFB2, BTBD16, AP3S1, LAMC2, SCARA5, CD207, VN1R5, CEP295, H2BC15, RUNX2, SLC9A8, ESM1, MS4A7, MS4A14, CRNN, NPS, GBP5, OR51E1,
SFI1, FOLR2, KRTAP5-10, KIFAP3, BDKRB1, LASP1NB, IFI44L, SSX7, RNF148, OR5T3, TEX264, TCF19, CCHCR1, ST3GAL4, CATSPER4, ALKBH7, FAH, SLITRK5, LCE2A, KRTAP9-1, ZNF800, VASN, ROCK2, ZNF302, SPACA3,
SCGB2B2, MGMT, RBPJ, SYT14, LMOD3, RAP1A, ALPL, DCUN1D1, SHISAL1, PYGO2, SLC36A3, KIR2DS4, TAF9, PRDX2, AK6, THSD8, GDPD2, OR4S2, ERVV-2, RAB5B, NEU3, NAP1L2, TAS2R42, OR8J1, AADAT,
ARHGEF10, SMPD1, TLN1, DHX36, GNE, MED12, RBM22, ANKS4B, OSBPL2, TCTN1, RAB7A, PRSS37, DEUP1, PTRH2, MDH1B, FASTKD2, IL26, MFF, ACTBL2, ATP10B, TAFAZZIN, TAC3, CHMP5, PDIK1L, SPATA19,
SIRPB1, OR52A5, GAREM1, ERICH3, TINAG, TMEM244, ZBED8, OR4P4, SLC35B1, MAPRE1, USH1C, SLAMF8, UTP6, PIGU, ING3, ZC3H3, SULT1C4, CELA1, DCDC2C, OR2AK2, CFAP45, DCAF4L2, GABRR2, CBY2, RUBCN,
PFN1, CRISP2, SFXN1, IPO11, LRTM1, FCRL4, GATC, ZNF473, VASP, DUSP22, OR2G2, SAMD13, BCAS1, CHURC1, VPS41, ABCF1, PCDHB3, CD6, CHCT1, CEACAM16, MAGEB6, TRPC1, PACRG, PLPPR5, OR2F1,
MYOM2, WDR18, FZR1, GNAT3, RPL17-C18orf32, SPATA31G1, PROK1, CLDN12, CDH17, NXF1, DMAC1, SLC20A1, PHYHIP, VGLL4, DEFB112, SPATA31F1, NLRP11, FKBP15, NUP107, SLC31A1, OR8U1, TM9SF4, NDRG1, PELI2, DTNA,
KRTAP4-12, TCEAL4, TES, TCHH, DSG3, CENATAC, SPDYE18, RGSL1, SHBG, S100A2, PATE3, XKR8, ZNF215, R3HDML, SPACA7, INSIG2, MRGPRX1, RGS9BP, OR4C11, BAZ2A, UGT2B7, HCRT, CLK4, SPATA31A7, SPATA31A5,
SPATA31A6, CTSH, YTHDC2, ABCC11, OR7C2, FHIP1A, OR10AC1, FLNC, ZCWPW1, TRIM60, IL20, LRIG3, CDSN, OR10Z1, SH3RF2, ZNRF2, ZNF136, IQCF2, DCAF11, RTL3, MYADML2, PTP4A1, LOC112694756, KCNJ6, TNMD,
MRPL45, BMERB1, NDUFB4, PLEKHA6, MAOA, VCY1B, VCF1, CDYL, USP17L30, USP17L28, USP17L23, USP17L5, USP17L29, USP17L26, USP17L27, USP17L24, USP17L25, USP17L17, USP17L15, USP17L13, USP17L11, USP17L18, STON1-GTF2A1L, OR4Q2, KIF3B,
PIM2, CALU, IFI30, TCOF1, HCLS1, TIPRL, HABP2, ACOD1, TLN2, SPATC1, ANTXRL, PCDHA6, GYG1, CEMIP2, RNF112, MATN3, FXYD1, IQCF5, CYP2C9, FUT2, PGAP3, IGFLR1, ZNF366, LASP1, TTR,
OMD, SLC25A21, SLC5A2, CCDC159, KDM1B, ATP10A, KLF9, TPMT, SLC2A3, FBF1, HLA-DOA, SPPL2C, TRAT1, SLC28A2, ASTL, IL32, MCTS2, MPZ, OARD1, CALM3, BAAT, SCART1, SNN, CLNK, OR10A7,
OR13C5, PKM, PPP2R2B, IL20RB, SPAG4, PHF20L1, MTCL3, MSTN, AGXT, OR1E1, PROCR, TRPM2, RASSF4, SULT2A1, PATJ, TMEM255B, PSMC1, COQ8B, KLK10, QTRT2, NLRP8, TTPA, SLC43A3, ABCB4, BIN3,
TBL1X, EPC2, EIF1AX, TREML4, ANGPT1, GLO1, OR1K1, ATAD5, HSPA6, ZNF606-AS1, TCF3, ATP6V1E2, MMEL1, TAS2R60, HEATR6, LCE2B, ASB17, MFN1, ADAMTS10, OAS2, LCE1D, GRAMD1C, GNA12, CRYAB, METTL16,
SMR3A, MYH10, PCDHGC3, LYPLAL1, DEFB130A, DEFB130B, GLT6D1, PRSS55, RPL22L1, PINLYP, TAF11L14, TIMM10, B4GALT3, LCN10, TRPV1, CACYBP, PAPPA, MUTYH, EBNA1BP2, ELMO2, HAL, RHCE, GLRA2, RFTN2, GPN2,
HLA-B, AARD, NRIP2, CCNDBP1, B3GALT2, STRIP1, ATF6B, SNX13, ART5, ASCC1, TCP11L2, HTR2C, SYK, UGT1A10, SKAP2, AIMP1, SSX1, PLIN1, RFX3, ZFAND6, REG3A, LGMN, BPI, OR5P2, IL21R,
SERP1, GRIA4, SCML1, CA5B, CNTNAP4, ATP13A3, AMPD1, CATSPER1, SLC13A3, SYTL5, OR14K1, CALHM4, GSPT2, ARHGAP9, CYTH4, PLD3, NSA2, IL13RA1, MYH16, MAPK8, ITM2B, HNF1A, OR2T12, SPEM2, OCRL,
NEU4, RGS21, EPX, VPS8, USP25, BRME1, TAS2R1, LMO7, TMPRSS11F, LRP5, PKD2L2, ZNF783, TGFBI, NOTCH2, IGFL1, CDKAL1, NOX1, POMGNT1, PTTG2, DLGAP3, RPUSD2, DEFB107A, TMPRSS4, SAXO1, RRAGA,
STOX2, ZBTB10, XYLB, NPVF, OPN1MW3, NIF3L1, BUB1, NACA2, RDH13, PNPLA8, TSPAN6, TMEM265, CC2D1A, AGBL3, LRRC69, SETSIP, SEC24A, YIPF4, DCLK2, S100A7, PAAF1, LINGO1, ZNF723, EIF4A2, ABHD16A,
CYP27A1, CLCA4, LRIT1, OSTN, RAD17, PLEKHM3, ABCB11, ZFHX4, MRPL53, KRT40, IL38, SLC52A3, SLC22A13, HYDIN, SMAP1, DYNLT3, MT1B, ZNF664, ACSF3, MBOAT4, ZKSCAN2, ZNF774, SNRNP35, ACSS3, OR1E2,
DEFB125, OR14J1, CST1, IFI27L2, PM20D2, OR4A16, FHL2, MEPE, OCM2, DDO, DUT, MRAP2, ARL4D, KMO, USP19, PCDHGA4, ZNF862, MPP7, GNG10, MYO3B, HTR1E, TRIM56, CA1, IGSF23, RYK,
ZNF627, STK4, DHX15, VCX3B, GSDMB, DCAF8L2, PCDHB13, MYH3, EPGN, FDX1, HLA-DQB2, INSL4, SULT1A4, SULT1A3, CCL14, EFCAB8, SPACA5, NLRP6, NEK9, KLHL10, OTOG, TRIQK, CEACAM8, OR2L8, IARS1,
TBL1XR1, MAGIX, TYW2, DAB2, TFAM, PEDS1, UBR3, PPP2R1B, OR6C1, MPEG1, LCP2, GAA, RHOD, ARHGEF33, SETD4, SYCE1L, CALHM6, TCN1, DEFB113, CTCF, KLRK1, PLOD2, KRTAP22-2, GPR82, KRTAP22-1,
EXOC1, GNG8, SAMSN1, MIPEP, DUS4L-BCAP29, EPPIN, OR5K3, HSFX3, CLEC2A, PRR32, INSL5, OAS1, ANO5
